Organism: Homo sapiens
Source: miEAA, NPInter mature

microRNAs (30):
hsa-miR-1224-3p, hsa-miR-125a-3p, hsa-miR-125b-5p, hsa-miR-138-2-3p, hsa-miR-152-3p, hsa-miR-18a-3p, hsa-miR-18b-5p, hsa-miR-193b-3p, hsa-miR-212-5p, hsa-miR-216a-3p, hsa-miR-27b-3p, hsa-miR-31-5p, hsa-miR-3184-3p, hsa-miR-331-3p, hsa-miR-342-3p, hsa-miR-3681-3p, hsa-miR-370-3p, hsa-miR-377-3p, hsa-miR-423-5p, hsa-miR-4319, hsa-miR-485-3p, hsa-miR-532-3p, hsa-miR-539-3p, hsa-miR-551a, hsa-miR-551b-5p,
hsa-miR-665, hsa-miR-670-5p, hsa-miR-6893-3p, hsa-miR-760, hsa-miR-93-3p

microRNA set: ATP1A1OS
